Organism: Nakaseomyces glabratus CBS 138
Source: Gene Ontology annotations
Aspect: cellular component
Evidence codes: IEA electronic annotation

Genes annotated directly: part of, IEA (5):
CAGL0F00671g, MYO3, CAGL0J00693g, CAGL0K03487g, CAGL0G06336g

GO term: myosin complex
A protein complex, formed of one or more myosin heavy chains plus associated light chains and other proteins, that functions as a molecular motor; uses the energy of ATP hydrolysis to move actin filaments or to move vesicles or other cargo on fixed actin filaments; has magnesium-ATPase activity and binds actin. Myosin classes are distinguished based on sequence features of the motor, or head, domain, but also have distinct tail regions that are believed to bind specific cargoes.
Identifier: GO:0016459
Parent terms: is a protein-containing complex; part of actin cytoskeleton
Child terms with annotated genes: unconventional myosin complex (1)
